Organism: Homo sapiens
Source: Harmonizome dataset GeneRIF Biological Term Annotations
Set type: biological term
Association: gene-biological term associations from literature-supported statements describing functions of genes
Measurement: association by literature curation

Genes (172):
ABCC1, ABCG2, ACE, ADAM12, ADIPOQ, ALCAM, ANGPT1, ANGPT2, ANXA2, AR, BAP1, BCAN, BCL2, BRAF, BRCA1, BRCA2, BSG, CALCA, CASP1, CBL, CCL3L1, CCND1, CCR1, CD40LG, CD79A,
CDH1, CDX2, CGB3, CRP, CXCL10, CXCL12, CXCR2, CXCR3, CYP2A6, DEFB4A, DPYD, DRD2, EGFR, ENG, ERBB2, ERCC1, ERVW-1, ESR1, ESR2, F10, F2R, F5, F8, FABP3, FBXW7,
FCN3, FGFR2, FGFR4, FLG, FLT1, FLT3, FMR1, GADD45A, GCK, GDF15, GLI2, GNRH1, GSTP1, HAMP, HCRT, HLA-G, HMMR, HOXD1, HRAS, HSPA1B, HSPA1L, HSPD1, ICAM1, IFNL3, IGF1,
IGFBP1, IGKC, IGL, IL10, IL12A, IL18, IL33R, IL6, IL7, JAK2, KCTD8, KIF5B, KISS1R, KL, KLF11, KRT18, KRT19, LEP, LGALS13, LGALS3BP, LTBP2, MAP4K3, MAPK1, MAPK3, MAPT,
MASP2, MBL2, MET, MMP3, MMP7, MMP8, MPZ, MSH2, NAMPT, NPPB, NSD2, NXPH1, PAPPA, PBRM1, PGF, PGR, PITX2, PKD2, PNPLA3, POU4F1, PRDM16, PROZ, PRR13, PTX3, RAC1,
RACGAP1, RAET1E, RASSF1, RBP4, RET, RETN, RPS14, S100A8, S100A9, S100B, SCN1A, SELE, SELENOP, SELP, SERPINA12, SFTPB, SIM1, SLC5A8, SLC6A15, SNCA, SPP1, SREBF1, STAT3, TCF7L1, TGFB1,
THBS1, TIMP1, TIMP2, TLR4, TNFRSF10B, TNFRSF11B, TNFRSF17, TNFRSF8, TNFSF11, TNNI3, TNNT2, TP53, TYMS, UCHL1, VCAM1, VEGFA, VKORC1, VWF, WFDC2, XPC, XRCC1, YWHAZ

Gene set: median
